Factor: USP7 (ubiquitin specific peptidase 7) (part 4 of 4)
Species: Homo sapiens
Database: GTRD 20.06
Method: at least one ChIP-seq meta-cluster of the factor in the promoter, -1000 to +100 bp from the transcription start site

Bound genes, continued:
RBM47, RBM48, RBM4B, RBM6, RBM7, RBM8A, RBMS1, RBMX, RBPJ, RBPJL, RBPMS, RBSN, RBX1, RC3H1, RC3H1-DT, RCAN1, RCAN2, RCAN2-DT, RCBTB1, RCBTB2, RCC1, RCC1L, RCCD1, RCN1, RCN2,
RCOR1, RCOR2, RCOR3, RDH11, RDH13, RDM1, RDM1P5, RDX, RECK, RECQL, REEP1, REEP2, REEP4, REG4, REL, REL-DT, RELA, RELCH, RELL1, RELN, RELT, REN, REPIN1, REPS1, REPS2,
RER1, RERE, RERG, RESF1, RET, RETNLB, RETREG2, RETSAT, REV1, REV3L, REX1BD, REXO1, REXO4, RF02164, RFC1, RFC2, RFC5, RFFL, RFK, RFPL2, RFT1, RFTN1, RFWD3, RFX1, RFX2,
RFX7, RFXANK, RGCC, RGL1, RGL2, RGL4, RGP1, RGPD8, RGS10, RGS16, RGS18, RGS3, RGS5, RGS6, RGS7, RGS8, RGS9, RHBDD1, RHBDD2, RHBDD3, RHBDF1, RHBDF2, RHBDL3, RHCE, RHEB,
RHEBL1, RHEX, RHNO1, RHOBTB1, RHOBTB2, RHOBTB2-AS1, RHOBTB3, RHOF, RHOG, RHOH, RHOQ, RHOT1, RHOT2, RHPN1-AS1, RIBC1, RIBC2, RIC1, RIC8A, RICTOR, RIDA, RIIAD1, RILP, RILPL1, RILPL2, RIMKLA,
RIMS1, RING1, RINT1, RIOK1, RIOK3, RIOX1, RIPOR1, RIPOR2, RIT1, RITA1, RLF, RLIG1, RMC1, RMDN1, RMDN2, RMI2, RMND1, RMND5B, RMP24, RMP24P1, RMP64, RMRP, RN7SKP114, RN7SKP175, RN7SKP192,
RN7SKP235, RN7SL1, RN7SL160P, RN7SL2, RN7SL241P, RN7SL3, RN7SL417P, RN7SL444P, RN7SL521P, RN7SL525P, RN7SL736P, RN7SL832P, RNA5SP135, RNA5SP146, RNA5SP21, RNA5SP242, RNA5SP243, RNA5SP283, RNA5SP351, RNA5SP442, RNA5SP452, RNA5SP532, RNA5SP60, RNA5SP86, RNASE11,
RNASE4, RNASEH2A, RNASEH2B, RNASEH2C, RNASEK, RNASEK-C17orf49, RND3, RNF10, RNF103, RNF103-CHMP3, RNF11, RNF111, RNF113A, RNF114, RNF115, RNF123, RNF125, RNF13, RNF130, RNF135, RNF138, RNF139-DT, RNF14, RNF141, RNF144A,
RNF144B, RNF145, RNF149, RNF152, RNF166, RNF167, RNF168, RNF170, RNF175, RNF182, RNF185, RNF187, RNF19A, RNF19B, RNF2, RNF212, RNF213, RNF213-AS1, RNF214, RNF215, RNF216, RNF220, RNF227, RNF24, RNF26,
RNF31, RNF32, RNF32-DT, RNF38, RNF4, RNF41, RNF43, RNF44, RNF6, RNF8, RNFT2, RNGTT, RNH1, RNPC3-DT, RNPEPL1, RNPS1, RNU1-1, RNU1-2, RNU1-38P, RNU11, RNU12, RNU2-17P, RNU2-62P, RNU4-1, RNU4-2,
RNU4-63P, RNU5A-1, RNU5A-8P, RNU5B-1, RNU5D-1, RNU6-1, RNU6-1105P, RNU6-1121P, RNU6-1250P, RNU6-1276P, RNU6-1299P, RNU6-1306P, RNU6-2, RNU6-29P, RNU6-403P, RNU6-409P, RNU6-40P, RNU6-696P, RNU6-7, RNU6-821P, RNU6-826P, RNU6-9, RNU6ATAC, RNU7-105P, RNU7-27P,
RNU7-79P, RNVU1-14, RNVU1-15, RNVU1-19, RNVU1-2, RNVU1-21, RNVU1-3, RNVU1-6, RNY3, RO60, ROBO3, ROCK1P1, ROCK2, ROGDI, ROM1, ROMO1, ROPN1, ROPN1L, RORA, RORB, RORC, ROSSALIND, RP9, RP9P, RPA1,
RPA3, RPAIN, RPAP1, RPE, RPF1, RPGR, RPH3AL, RPH3AL-AS1, RPIA, RPL10, RPL10A, RPL11, RPL12, RPL12P43, RPL13AP11, RPL13AP27, RPL13P5, RPL14, RPL15, RPL17, RPL17-C18orf32, RPL18A, RPL19, RPL21P25, RPL22,
RPL23, RPL23A, RPL23AP7, RPL23AP82, RPL26, RPL26L1, RPL26L1-AS1, RPL26P29, RPL27, RPL27A, RPL29, RPL31, RPL31P19, RPL32P27, RPL32P3, RPL34, RPL34-DT, RPL35A, RPL36, RPL36A, RPL36A-HNRNPH2, RPL36AL, RPL37, RPL37A, RPL37A-DT,
RPL38, RPL39, RPL4, RPL41, RPL5, RPL5P6, RPL6, RPL6P24, RPL7A, RPL8, RPL8P5, RPLP0, RPLP0P12, RPLP0P2, RPLP1, RPLP2, RPLP2P4, RPN1, RPP14, RPP21, RPP25, RPP30, RPP38-DT, RPRD1A, RPRD1B,
RPRD2, RPRM, RPRML, RPS11, RPS11P4, RPS14, RPS15, RPS15AP1, RPS15AP29, RPS16, RPS17, RPS18, RPS19, RPS2, RPS20, RPS20P28, RPS20P29, RPS21, RPS21-DT, RPS23, RPS24, RPS25, RPS25P7, RPS26, RPS27,
RPS28, RPS29, RPS2P32, RPS2P46, RPS3, RPS3A, RPS3AP22, RPS4X, RPS4XP16, RPS4Y1, RPS4Y1P1, RPS5, RPS6, RPS6KA1, RPS6KA2, RPS6KA4, RPS6KA5, RPS6KB1, RPS6KB2, RPS7, RPS8, RPS9, RPSA, RPSAP31, RPSAP6,
RPSAP74, RPTOR, RPUSD1, RPUSD4, RRAD, RRAGA, RRAS2, RREB1, RRM1, RRM2B, RRN3, RRN3P1, RRP1, RRP12, RRP15, RRP1B, RRP36, RRP7A, RRP7BP, RRP8, RRP9, RRS1, RRS1-DT, RSAD1, RSAD2,
RSBN1, RSBN1L, RSL1D1, RSL24D1, RSPH1, RSPH1-DT, RSPH3, RSPO3, RSRC1, RSRP1, RSU1, RTBDN-AS1, RTCA, RTCB, RTEL1, RTEL1-TNFRSF6B, RTF1, RTF2, RTKN, RTKN2, RTL10, RTL8A, RTN3, RTN4R, RTN4RL1,
RTRAF, RUBCN, RUBCNL, RUFY1, RUFY2, RUFY4, RUMY1, RUNDC3A, RUNX3, RUSC1, RUSC2, RUSF1, RUSF1-DT, RUVBL1, RUVBL2, RWDD1, RWDD2A, RWDD2B, RWDD3, RWDD3-DT, RWDD4, RXFP3, RXRG, RYK, S100A11,
S100A14, S100A2, S100A4, S100A5, S100PBP, S100Z, SAAL1, SAC3D1, SACK1D, SACK1G, SACM1L, SAE1, SALL2, SAMD11, SAMD14, SAMD15, SAMD3, SAMD4A, SAMM50, SAMSN1, SAMTOR, SAP18, SAP18P1, SAP30BP, SAP30L,
SAP30L-AS1, SAR1B, SARAF, SARDH, SARS1, SARS2, SART3, SASH3, SAT2, SATB1, SATB2, SAV1, SAXO1, SAXO2, SAXO4, SAXO5, SAXO6, SAYSD1, SBDSP1, SBF1, SBF2, SBF2-AS1, SBK1, SBNO2, SCAANT1,
SCAF1, SCAF4, SCAF8, SCAI, SCAMP1, SCAMP1-AS1, SCAMP2, SCAMP3, SCAMP4, SCAMP5, SCAND1, SCAP, SCAPER, SCARA3, SCARA5, SCARB1, SCARB2, SCARNA13, SCARNA16, SCARNA17, SCARNA2, SCAT1, SCCPDH, SCFD1, SCFD2,
SCG2, SCIRT, SCLY, SCMH1, SCMH1-DT, SCML2, SCN1B, SCN3A, SCN3B, SCN5A, SCN8A, SCN9A, SCO1, SCO2, SCP2, SCRIB, SCRN1, SCRN3, SCRT1, SCTR-AS1, SCUBE2, SCYL1, SDAD1, SDAD1P1, SDC1,
SDC3, SDCBP2, SDE2, SDF2, SDF2L1, SDHA, SDHAF2, SDHAP1, SDHAP2, SDHAP3, SDHAP4, SDHC, SDHD, SDK1, SDK2, SDR39U1, SEC11A, SEC11C, SEC13, SEC14L1, SEC14L2, SEC16A, SEC1P, SEC22B, SEC22C,
SEC23A, SEC23A-AS1, SEC23B, SEC23IP, SEC24B, SEC31A, SEC31B, SEC61A1, SEC61A2, SEC61B, SEC61G, SEC61G-DT, SECISBP2, SECTM1, SEH1L, SEL1L, SELE, SELENOF, SELENOH, SELENOI, SELENOOLP, SELENOS, SELENOT, SELENOW, SELL,
SELPLG, SEMA3B, SEMA3D, SEMA3E, SEMA3F, SEMA4B, SEMA4D, SEMA5B, SEMA6A, SEMA6C, SEMA7A, SENP1, SENP2, SENP3, SENP5, SENP6, SENP7, SENP8, SEPHS1, SEPTIN1, SEPTIN4, SEPTIN5, SEPTIN7P13, SEPTIN7P2, SEPTIN7P9,
SEPTIN8, SEPTIN9, SERBP1, SERF2, SERGEF, SERHL2, SERINC2, SERINC3, SERINC5, SERP1, SERPINB1, SERPINB8, SERPINB9, SERPINE2, SERPINH1, SERTAD2, SESN1, SESN3, SESTD1, SET, SETD1A, SETD2, SETD4, SETDB1, SETMAR,
SETP11, SETX, SEZ6, SEZ6L, SF1, SF3A1, SF3A2, SF3A3, SF3B2, SF3B6, SFI1, SFMBT1, SFMBT2, SFR1, SFSWAP, SFT2D2, SFTA2, SFTPC, SFXN1, SFXN2, SFXN4, SFXN5, SGCB, SGCE, SGCZ,
SGF29, SGK1, SGK3, SGMS1, SGO1, SGO2, SGPL1, SGPP1, SGSM1, SGSM2, SGTA, SGTB, SH2B1, SH2B2, SH2B3, SH2D2A, SH2D6, SH2D7, SH3BGRL, SH3BGRL3, SH3BP1, SH3BP2, SH3BP5, SH3BP5L, SH3GL1,
SH3GL3, SH3GLB1, SH3GLB2, SH3KBP1, SH3PXD2B, SH3RF2, SH3RF3, SH3TC1, SHANK1, SHARPIN, SHBG, SHC1, SHF, SHISA5, SHISA8, SHISAL2B, SHLD1, SHMT1, SHOC1, SHOC2, SHOX2, SHQ1, SHROOM1, SIAE, SIAH2,
SIDT2, SIGIRR, SIGLEC15, SIGLEC6, SIGMAR1, SIK3, SIL1, SIMC1, SIN3A, SINHCAF, SIPA1, SIPA1L1, SIPA1L3, SIRAL1, SIRAL2, SIRPA, SIRPB1, SIRPG, SIRT1, SIRT2, SIRT4, SIRT5, SIRT6, SIT1, SIX2,
SIX4, SKA1, SKA3, SKAP1, SKIC2, SKIC3, SKIC8, SKIDA1, SKIL, SKP1, SKP2, SLA, SLA2, SLAMF6, SLAMF8, SLBP, SLC11A2, SLC12A2, SLC12A2-DT, SLC12A4, SLC12A5, SLC12A5-AS1, SLC12A6, SLC12A9, SLC13A5,
SLC14A2, SLC16A1, SLC16A10, SLC16A12-AS1, SLC16A2, SLC16A3, SLC16A6, SLC17A7, SLC19A2, SLC1A5, SLC20A2, SLC22A11, SLC22A15, SLC22A23, SLC22A4, SLC22A5, SLC23A1, SLC23A2, SLC24A1, SLC24A4, SLC25A11, SLC25A12, SLC25A14, SLC25A15, SLC25A16,
SLC25A23, SLC25A24, SLC25A25, SLC25A26, SLC25A27, SLC25A28, SLC25A3, SLC25A36, SLC25A39, SLC25A4, SLC25A40, SLC25A42, SLC25A43, SLC25A45, SLC25A46, SLC25A48, SLC25A53, SLC25A6, SLC26A11, SLC26A2, SLC26A5, SLC27A1, SLC27A2, SLC27A3, SLC27A4,
SLC29A1, SLC29A2, SLC29A4, SLC2A1, SLC2A1-DT, SLC2A13, SLC2A3, SLC2A4RG, SLC2A6, SLC30A2, SLC30A5, SLC31A1, SLC31A2, SLC33A1, SLC33A2, SLC34A2, SLC35A2, SLC35A3, SLC35A5, SLC35B1, SLC35B2, SLC35B3, SLC35C1, SLC35E1, SLC35E2B,
SLC35E3, SLC35E4, SLC35F2, SLC35F3, SLC35F5, SLC35F6, SLC35G1, SLC36A1, SLC36A4, SLC37A1, SLC37A4, SLC38A10, SLC38A12, SLC38A2, SLC38A2-AS1, SLC38A3, SLC38A4-AS1, SLC38A7, SLC39A10, SLC39A11, SLC39A13, SLC39A14, SLC39A3, SLC39A6, SLC39A8,
SLC3A2, SLC40A1, SLC41A2, SLC41A3, SLC41A3-AS1, SLC43A1, SLC43A3, SLC44A1, SLC45A3, SLC45A4, SLC46A1, SLC46A3, SLC48A1, SLC49A4, SLC4A11, SLC4A1AP, SLC4A2, SLC4A3, SLC4A4, SLC4A5, SLC4A7, SLC4A8, SLC50A1, SLC52A2, SLC5A4-AS1,
SLC5A6, SLC60A1, SLC60A2, SLC60A2-DT, SLC61A1, SLC66A1, SLC66A2, SLC67A1, SLC67A2, SLC68A1, SLC6A15, SLC6A4, SLC6A6, SLC6A9, SLC71A3P, SLC75A1, SLC7A11, SLC7A5, SLC7A5P1, SLC7A6, SLC7A6OS, SLC7A8, SLC8A2, SLC8B1, SLC9A1,
SLC9A2, SLC9A3-OT1, SLC9A6, SLC9A8, SLC9B1, SLC9D1, SLCO3A1, SLCO4A1, SLCO4C1, SLF1, SLF2, SLFN11, SLFN12, SLFN5, SLIRP, SLIRP-OT1, SLIT1, SLK, SLTM, SLU7, SLX4, SLX4IP, SLX9, SMAD2, SMAD3,
SMAD3-AS1, SMAD4, SMAD5, SMAD6, SMAGP, SMAP1, SMAP2, SMARCA2, SMARCA4, SMARCAD1, SMARCAD1-DT, SMARCAL1, SMARCC1, SMARCC2, SMARCD1, SMARCD2, SMARCD3, SMARCE1P5, SMC1A, SMC1B, SMC2, SMC4, SMC5, SMCO4, SMCR8,
SMDT1, SMG1, SMG1P1, SMG1P3, SMG1P5, SMG5, SMG6, SMG7, SMG7-AS1, SMG8, SMG9, SMIM12, SMIM15, SMIM19, SMIM2-AS1, SMIM20, SMIM26, SMIM29, SMIM30, SMIM7, SMKR1, SMN2, SMOC1, SMPD1, SMPD2,
SMPD4, SMS, SMTN, SMUG1, SMURF2, SMYD3, SMYD4, SNAI1, SNAP23, SNAP25-AS1, SNAP29, SNAP47, SNAPC2, SNAPC3, SNAPC4, SNAPC5, SNAPIN, SNCB, SND1, SNF8, SNHG10, SNHG12, SNHG16, SNHG17, SNHG20,
SNHG21, SNHG26, SNHG28, SNHG29, SNHG3, SNHG31, SNHG32, SNHG33, SNHG4, SNHG7, SNN, SNORA13, SNORA14B, SNORA16A, SNORA17A, SNORA21, SNORA26, SNORA48, SNORA50C, SNORA57, SNORA73A, SNORA78, SNORD104, SNORD114-13, SNORD12C,
SNORD15A, SNORD21, SNORD3J, SNORD42B, SNORD45C, SNORD46, SNORD48, SNORD54, SNORD55, SNORD58B, SNORD59A, SNORD84, SNORD95, SNRK, SNRNP27, SNRNP35, SNRNP70, SNRPA, SNRPB, SNRPB2, SNRPC, SNRPD2, SNRPD3, SNRPE, SNTG2,
SNTG2-AS1, SNU13, SNUPN, SNW1, SNX10-AS1, SNX12, SNX13, SNX15, SNX16, SNX17, SNX18, SNX19, SNX2, SNX20, SNX21, SNX24, SNX25, SNX25P1, SNX29, SNX3, SNX30-DT, SNX32, SNX33, SNX5, SOAT1,
SOBP, SOCS1, SOCS3, SOCS3-DT, SOCS4, SOCS5, SOD1, SOD2, SORBS1, SORBS2, SORBS3, SORCS2, SORD2P, SORL1, SOS1, SOS2, SOWAHA, SOX12, SOX13, SOX2-OT, SP1, SP100, SP3, SP4, SP5,
SP9, SPA17, SPACA6, SPAG1, SPAG4, SPAG5, SPAG8, SPAG9, SPANXB1, SPAST, SPATA1, SPATA13, SPATA17, SPATA24, SPATA32, SPATA33, SPATA4, SPATA6L, SPATC1L, SPATS2, SPC25, SPCS1, SPCS2, SPCS3, SPDL1,
SPDYA, SPECC1, SPECC1-DT, SPEG, SPEN, SPG11, SPG21, SPHK1, SPICE1, SPIDR, SPIN1, SPINK2, SPINK9, SPINT2, SPIRE2, SPMIP4, SPN, SPNS3, SPOCD1, SPOCK1, SPOCK3, SPON2, SPOP, SPOPL, SPOUT1,
SPPL2B, SPPL3, SPRED1, SPRED3, SPRING1, SPRY1, SPRY2, SPRY4, SPRYD3, SPRYD4, SPRYD7, SPSB4, SPTAN1, SPTB, SPTBN1, SPTBN4, SPTBN5, SPTLC1, SPTSSA, SPTSSB, SPX, SQLE, SQLE-DT, SQSTM1, SRA1,
SRBD1, SRC, SRCAP, SRCIN1, SRD5A3-AS1, SREBF1, SREBF2, SREK1, SREK1IP1, SRFBP1, SRGAP1, SRGAP2, SRGAP3, SRI, SRM, SRP14, SRP14-DT, SRP19, SRP54, SRP72, SRPRA, SRPRB, SRR, SRRD, SRRM2,
SRRM2-AS1, SRRM3, SRRM5, SRRT, SRSF1, SRSF10, SRSF11, SRSF2, SRSF3, SRSF5, SRSF6, SRSF8, SRSF9, SS18, SS18L1, SSBP1, SSBP2, SSBP3, SSBP4, SSH2, SSNA1, SSPN-AS1, SSR3, SSR4, SSR4P1,
SSRP1, SSU72, SSU72-AS1, ST13, ST3GAL2, ST3GAL3, ST3GAL4, ST3GAL5, ST6GALNAC3, ST6GALNAC6, ST7L, ST8SIA6, STAC, STAG2, STAG3, STAG3L5P, STAM2, STAMBP, STAP1, STAP2, STAR, STARD10, STARD3, STARD3NL, STARD4,
STARD5, STARD7, STAT1, STAT2, STAT3, STAT4-AS1, STAT5B, STAT6, STAU1, STC2, STEAP1, STEAP3, STEEP1, STIL, STIM1, STIMATE, STIMATE-MUSTN1, STING1, STIP1, STK10, STK11, STK24, STK25, STK26, STK32B,
STK33, STK38, STK4, STK4-DT, STK40, STKLD1, STMN3, STMP1, STN1, STOML1, STOML2, STON1, STON2, STOX1, STPG1, STRADA, STRADB, STRBP, STRIP1, STRN, STRN3, STRN4, STT3A, STT3A-AS1, STT3B,
STUB1, STUB1-DT, STX10, STX11, STX12, STX16, STX16-NPEPL1, STX17, STX18, STX18-AS1, STX2, STX3, STX4, STX5-DT, STX6, STX8, STXBP1, STXBP2, STXBP5, STYK1, STYX, STYXL1, SUB1, SUCLA2, SUCLA2-AS1,
SUCLG1, SUCLG2, SUCLG2-DT, SUDS3, SUGCT, SUGP2, SUGT1, SUGT1-DT, SUGT1P1, SUGT1P3, SUGT1P4-STRA6LP, SUGT1P4-STRA6LP-CCDC180, SULF2, SULT1A1, SULT1B1, SUMF2, SUMO1, SUMO2, SUMO3, SUN2, SUN5, SUPT4H1, SUPT5H, SUPT6H, SUPT7L,
SUPV3L1, SURF1, SURF2, SURF4, SURF6, SUSD4, SUSD6, SUV39H2, SUZ12, SV2A, SV2B, SV2C, SVIL, SVIP, SVOP, SVOPL, SWT1, SYCE1L, SYCE2, SYCE3, SYCP2, SYDE1, SYF2, SYMPK, SYN3,
SYNCRIP, SYNE2, SYNGAP1, SYNGR2, SYNGR3, SYNGR4, SYNJ1, SYNPO, SYNRG, SYP, SYPL1, SYS1, SYS1-DBNDD2, SYT12, SYT5, SYT7, SYT9, SYTL1, SYTL2, SYTL3, SYVN1, SZRD1, SZT2, TAB1, TAB2,
TACC1, TACC2, TACC3, TACO1, TADA1, TADA2A, TADA3, TAF11, TAF13, TAF1B, TAF1C, TAF1D, TAF3, TAF4, TAF4B, TAF5, TAF5L, TAF6, TAF6L, TAF8, TAF9, TAF9B, TAFA2, TAL1, TANC1,
TANGO2, TANGO6, TANK, TAOK1, TAOK2, TAOK3, TAP1, TAP2, TARBP2, TARS2, TARS3, TASOR, TAT-AS1, TATDN1, TATDN2, TATDN3, TAX1BP1, TAX1BP1-AS1, TBATA, TBC1D1, TBC1D10A, TBC1D10B, TBC1D10C, TBC1D13, TBC1D14,
TBC1D15, TBC1D16, TBC1D19, TBC1D2, TBC1D20, TBC1D22B, TBC1D23, TBC1D24, TBC1D2B, TBC1D31, TBC1D5, TBC1D8, TBC1D8-AS1, TBC1D9, TBC1D9B, TBCB, TBCCD1, TBCD, TBCEL, TBCK, TBK1, TBKBP1, TBL1X, TBL1XR1, TBL3,
TBP, TBPL1, TBX1, TBX10, TBX20, TBX6, TBXAS1, TCAF1, TCAM1P, TCEA2, TCEANC, TCEANC2, TCF12, TCF19, TCF20, TCF3, TCF4, TCF7, TCF7L2, TCFL5, TCHP, TCOF1, TCP11L1, TCP11L2, TCTN1,
TCTN2, TCTN3, TDP1, TDRD10, TEAD1, TEAD2, TEAD4, TECPR2, TECR, TEDC1, TEDC2, TEFM, TELO2, Telomerase-vert, TEN1-CDK3, TENM3, TENT2, TENT4A, TENT4B, TEP1, TEPSIN, TERC, TERF2, TESC, TESK1,
TESK2, TESMIN, TESPA1, TET2, TET3, TEX10, TEX14, TEX19, TEX2, TEX261, TEX30, TEX38, TEX53, TEX9, TFAM, TFAP2C, TFB2M, TFDP1, TFDP2, TFE3, TFEB, TFG, TFIP11, TFIP11-DT, TFPT,
TGDS, TGFB1, TGFB2, TGFBR1, TGFBR3, TGFBR3L, TGFBRAP1, TGIF1, TGS1, THADA, THAP1, THAP12, THAP2, THAP3, THAP7, THAP7-AS1, THAP8, THAP9, THBS1, THBS4, THBS4-AS1, THEM6, THEMIS, THOC1, THOC2,
THOC3, THOC5, THOC7, THOP1, THRAP3, THSD4, THSD7A, THSD7B, THUMPD1, THUMPD2, THY1, THYN1, TIA1, TIAL1, TIAM1, TIAM1-AS1, TICAM1, TICRR, TIFA, TIGAR, TIGD1, TIGD2, TIGD3, TIGD4, TIGD5,
TIGD6, TIGIT, TIMCC, TIMM10, TIMM10B, TIMM17A, TIMM21, TIMM22, TIMM23B, TIMM44, TIMM50, TIMM8A, TIMM8B, TIMM9, TIMMDC1, TIMP1, TIMP2, TINF2, TIPIN, TIPRL, TIRAP, TJAP1, TJP3, TK1, TK2,
TKFC, TLCD1, TLCD3B, TLCD5, TLDC2, TLE1, TLE1-DT, TLE2, TLE6, TLK1, TLK2, TLL2, TLN1, TLR5, TLR9, TLX2, TM2D1, TM2D3, TM4SF19-AS1, TM4SF5, TM6SF1, TM7SF2, TM7SF3, TM9SF3, TMA16,
TMA7, TMA7B, TMBIM1, TMBIM4, TMBIM6, TMC4, TMC7, TMCC1, TMCC1-DT, TMCC2, TMCO1, TMCO6, TMED1, TMED10, TMED2, TMED3, TMED8, TMED9, TMEM101, TMEM106A, TMEM106B, TMEM109-DT, TMEM11, TMEM11-DT, TMEM114,
TMEM115, TMEM116, TMEM120A, TMEM120B, TMEM121, TMEM123, TMEM123-DT, TMEM126A, TMEM126B, TMEM127, TMEM128, TMEM131, TMEM131L, TMEM132A, TMEM132B, TMEM134, TMEM135, TMEM138, TMEM143, TMEM147, TMEM147-AS1, TMEM14A, TMEM14B, TMEM14B-DT, TMEM14C,
TMEM150A, TMEM150C, TMEM151A, TMEM151B, TMEM161B, TMEM161B-DT, TMEM163, TMEM164, TMEM165, TMEM167A, TMEM167B, TMEM168, TMEM169, TMEM17, TMEM170B, TMEM175, TMEM177, TMEM179B, TMEM181, TMEM182, TMEM183A, TMEM184A, TMEM184B, TMEM184C, TMEM185B,
TMEM187, TMEM192, TMEM198, TMEM200A, TMEM201, TMEM203, TMEM208, TMEM209, TMEM214, TMEM216, TMEM217, TMEM218, TMEM219, TMEM222, TMEM223, TMEM230, TMEM231, TMEM232, TMEM234, TMEM242, TMEM245, TMEM248, TMEM25, TMEM250, TMEM256,
TMEM258, TMEM259, TMEM260, TMEM266, TMEM267, TMEM268, TMEM30A-DT, TMEM33, TMEM35B, TMEM37, TMEM38A, TMEM39A, TMEM39B, TMEM41A, TMEM42, TMEM44, TMEM50A, TMEM53, TMEM54, TMEM59, TMEM59L, TMEM60, TMEM62, TMEM63A, TMEM63B,
TMEM63C, TMEM67, TMEM68, TMEM70, TMEM71, TMEM79, TMEM80, TMEM87A, TMEM87B, TMEM8B, TMEM91, TMEM94, TMEM9B, TMLHE, TMOD2, TMPOP2, TMPPE, TMSB10, TMSB15B, TMSB4X, TMTC2, TMTC3, TMTC4, TMUB1, TMX2,
TMX2-CTNND1, TMX3, TMX4, TNFAIP1, TNFAIP3, TNFAIP8, TNFRSF10C, TNFRSF11A, TNFRSF11B, TNFRSF13C, TNFRSF19, TNFRSF8, TNFSF10, TNFSF12, TNFSF12-TNFSF13, TNFSF4, TNFSF9, TNIP1, TNIP2, TNK1, TNK2, TNKS, TNKS2-DT, TNNC2, TNNI2,
TNNT1, TNNT2, TNNT3, TNPO1, TNPO2, TNRC18, TNRC6A, TNRC6B, TNRC6C, TNRC6C-AS1, TNS1, TNS2-AS1, TNS4, TOB1, TOB1-AS1, TOB2, TOE1, TOLLIP, TOLLIP-DT, TOM1L1, TOMM22, TOMM40, TOMM40L, TOMM5, TOMM6,
TOMM7, TONSL, TOP1MT, TOP3A, TOP3B, TOP6BL, TOPBP1, TOR1A, TOR1AIP1, TOR1AIP2, TOR1B, TOR3A, TOX, TOX-DT, TOX2, TOX4, TP53, TP53BP1, TP53BP2, TP53I11, TP53I3, TP53INP2, TP53RK, TPCN2, TPD52,
TPD52L1, TPD52L2, TPGS1, TPGS2, TPH2, TPK1, TPM1, TPM2, TPM3, TPM3P9, TPMT, TPP1, TPPP, TPR, TPRA1, TPRG1, TPRKB, TPRN, TPSD1, TPST2, TPT1, TPTE2-AS1, TPX2, TRA2A, TRABD,
TRABD-AS1, TRABD2B, TRADD, TRAF1, TRAF3IP2-AS1, TRAF3IP3, TRAF4, TRAF5, TRAF6, TRAFD1, TRAIP, TRAJ31, TRAJ7, TRAK2, TRAM1, TRAM2, TRAM2-AS1, TRAP1, TRAPPC10, TRAPPC11, TRAPPC12, TRAPPC14, TRAPPC2B, TRAPPC3, TRAPPC4,
TRAPPC5, TRAPPC6B, TRAPPC8, TRAPPC9, TRAV13-1, TRAV18, TRAV5, TRAV8-3, TRAV8-4, TRBJ2-1, TRBJ2-2, TRBV13, TRBV20-1, TRBV20OR9-2, TRBV5-1, TRBV7-2, TRBV9, TRDMT1, TRERF1, TREX1, TREX2, TRGV1, TRGV2, TRGV5P, TRGV7,
TRIAP1, TRIB2, TRIB3, TRIM13, TRIM14, TRIM16, TRIM16L, TRIM25, TRIM27, TRIM28, TRIM32, TRIM33, TRIM36, TRIM39, TRIM41, TRIM46, TRIM47, TRIM5, TRIM56, TRIM65, TRIM67, TRIM68, TRIM69, TRIM8, TRIP11,
TRIP12, TRIP13, TRIP4, TRIR, TRIT1, TRMO, TRMT1, TRMT10A, TRMT10B, TRMT10C, TRMT1L, TRMT2A, TRMT6, TRMT61A, TRMT61B, TRMU, TRNP1, TRNT1, TRPC1, TRPC3, TRPC4AP, TRPM2, TRPM4, TRPM7, TRPM8,
TRPT1, TRPV2, TRUB1, TSC1, TSC2, TSC22D1, TSC22D1-AS1, TSC22D2, TSC22D4, TSEN2, TSEN34, TSEN54, TSFM, TSG101, TSGA10, TSHR, TSHZ3, TSLIG1, TSLIG3B, TSLIG3C, TSLP, TSN, TSNARE1, TSNAX, TSNAX-DISC1,
TSNAX-DT, TSNAXIP1, TSPAN10, TSPAN12, TSPAN14, TSPAN17, TSPAN2, TSPAN3, TSPAN31, TSPAN33, TSPAN4, TSPAN5, TSPAN6, TSPEAR-AS1, TSPYL2, TSR1, TSR2, TSR3, TSSC4, TSSK3, TSSK6, TST, TSTD1, TSTD2, TSTD3,
TTC12, TTC12-DT, TTC14, TTC14-DT, TTC16, TTC17, TTC19, TTC21A, TTC21B, TTC23L, TTC23L-AS1, TTC24, TTC27, TTC28, TTC32, TTC33, TTC34, TTC36-AS1, TTC38, TTC39A, TTC39C, TTC39C-AS1, TTC4, TTC41P, TTC5,
TTC7A, TTC7B, TTC8, TTC9-DT, TTC9B, TTC9C, TTF1, TTF2, TTI1, TTI2, TTL, TTLL1, TTLL12, TTLL4, TTLL5, TTLL6, TTLL7, TTLL9, TTPAL, TTYH1, TTYH2, TUBA1B, TUBA3FP, TUBA4A, TUBB2A,
TUBB4A, TUBD1, TUBG2, TUBGCP2, TUBGCP3, TUBGCP4, TUBGCP5, TUBGCP6, TUFM, TULP3, TUSC2, TUT4, TUT7, TVP23B, TVP23C, TVP23C-CDRT4, TWF1, TWNK, TWSG1, TWSG1-DT, TXK, TXLNA, TXLNB, TXLNGY, TXN2,
TXNDC12, TXNDC15, TXNDC16, TXNDC17, TXNIP, TXNL1, TXNL4A, TXNRD1, TXNRD2, TYK2, TYMS, TYSND1, TYW2, TYW3, TYW5, TZMP1, U2AF2, U2SURP, U2SURP-AS1, UACA, UAP1, UAP1L1, UBA2, UBA3, UBA52,
UBA6, UBA6-DT, UBA7, UBAC1, UBAC2, UBAC2-AS1, UBALD2, UBAP1, UBAP1L, UBAP2, UBAP2L, UBASH3B, UBB, UBC, UBE2A, UBE2B, UBE2D2, UBE2D3, UBE2D3P3, UBE2D4, UBE2E1, UBE2E2, UBE2E2-DT, UBE2E3, UBE2F,
UBE2F-SCLY, UBE2G2, UBE2H, UBE2J2, UBE2L3, UBE2L6, UBE2N, UBE2Q1, UBE2Q2, UBE2Q2P1, UBE2Q2P13, UBE2R2, UBE2S, UBE2V1, UBE2V2, UBE2W, UBE2Z, UBE3B, UBE3C, UBE3D, UBE4A, UBE4B, UBFD1, UBIAD1, UBL7,
UBL7-DT, UBLCP1, UBN2, UBOX5, UBQLN1, UBQLN1-AS1, UBQLN2, UBQLN4, UBR1, UBR4, UBR5, UBR7, UBTF, UBXN1, UBXN2A, UBXN2B, UBXN4, UBXN6, UBXN7, UCHL3, UCHL5, UCK1, UFC1, UFD1-AS1, UGCG,
UGGT1, UGP2, UHMK1, UHRF2, UIMC1, ULBP1, ULBP2, ULK1, ULK3, UMAD1, UMPS, UNC119, UNC119B, UNC13A, UNC13B, UNC45A, UNC50, UNC5A, UNC5B, UNC93B1, UNG, UNK, UNKL, UNKL-AS1, UPF1,
UPF2, UPF3A, UPF3B, UPP2, UQCC1, UQCC5, UQCC6, UQCR10, UQCRB, UQCRB-AS1, URB2, URGCP, URI1, UROD, USB1, USE1, USF2, USH1G, USHBP1, USO1, USP11, USP12, USP13, USP14, USP15,
USP16, USP19, USP2, USP2-AS1, USP20, USP22, USP24, USP27X, USP27X-DT, USP28, USP3-AS1, USP30, USP32, USP34, USP34-DT, USP35, USP36, USP37, USP38, USP38-DT, USP39, USP4, USP40, USP41P, USP42,
USP46, USP46-DT, USP47, USP48, USP54, USP6NL-AS1, USP7, USP8, USP9X, USPL1, UST, UTP14A, UTP15, UTP18, UTP20, UTP25, UTP3, UTP6, UXS1, VAC14, VAMP1, VAMP2, VAMP3, VAMP4, VAMP7,
VANGL1, VANGL2, VAPA, VAPB, VARS2, VASH1, VASP, VCF1, VCF2, VCL, VCP, VCPIP1, VDAC2, VEGFB, VEPH1, VEZT, VGF, VGLL4, VIM, VIPAS39, VIPR1, VIPR2, VIRMA, VIRMA-DT, VKORC1,
VLDLR, VLDLR-AS1, VMA12, VMA21, VMAC, VMP1, VOPP1, VPS11, VPS13C, VPS13D, VPS16, VPS18, VPS25, VPS26C, VPS28, VPS29, VPS33A, VPS33B, VPS33B-DT, VPS35, VPS35L, VPS36, VPS37B, VPS37C, VPS37D,
VPS39, VPS45, VPS4A, VPS50, VPS51, VPS52, VPS53, VPS72, VPS8, VPS9D1, VPS9D1-AS1, VRK1, VRK2, VRK3, VRTN, VSIG10, VSIR, VTA1, VTI1A, VTI1B, VTRNA1-1, VTRNA1-2, VTRNA1-3, VWA5A, VWA5B2,
VWA8-AS1, VWC2L, WAC, WAPL, WAPL-DT, WARS1, WARS2, WARS2-AS1, WAS, WASF1, WASF2, WASF3, WASHC2A, WASHC2C, WASHC2FP, WASHC3, WASHC4, WASHC5, WASL, WASL-DT, WBP1, WBP11, WBP2NL, WDCP, WDFY2,
WDHD1, WDPCP, WDR1, WDR11, WDR11-DT, WDR12, WDR13, WDR17, WDR18, WDR19, WDR24, WDR25, WDR31, WDR35, WDR35-DT, WDR36, WDR37, WDR38, WDR4, WDR43, WDR44, WDR45, WDR47, WDR48, WDR4P1,
WDR53, WDR55, WDR59, WDR6, WDR62, WDR70, WDR74, WDR75, WDR76, WDR77, WDR81, WDR83, WDR83OS, WDR87, WDR89, WDR90, WDTC1, WEE2-AS1, WHR1, WHSC1L2P, WIPF1, WIPF2, WIPI1, WIPI2, WIZ,
WNK1, WNK2, WNT1, WNT10A, WNT11, WNT2B, WNT5B, WNT6, WNT7B, WRAP53, WRAP73, WRN, WRNIP1, WSCD1, WTAP, WWC1, WWC3, WWP1, XAF1, XBP1, XIAP, XIRP2, XKR4-AS1, XKR9, XPA,
XPNPEP1, XPNPEP3, XPO4, XPO5, XPO7, XPOTP1, XRCC1, XRCC4, XRN1, XRRA1, XTBD1, XXYLT1, XYLB, XYLT1, YAE1, YAE1-DT, YAF2, YAP1, YAP1-DT, YARS1, YBEY, YBX2, YES1, YIF1A, YIPF4,
YIPF5, YIPF6, YIPF7, YJU2B, YKT6, YLPM1, YME1L1, YOD1, YPEL2, YPEL5, YTHDC1, YTHDF1, YTHDF2, YTHDF3, YWHAE, YWHAH, YWHAQ, Y_RNA, Z93241.1, Z93930.2, Z97653.1, Z98752.4, Z98884.1, Z99572.1, ZAR1L,
ZBBX, ZBED1, ZBED11, ZBED3, ZBED3-AS1, ZBED4, ZBED5, ZBED5-AS1, ZBED8, ZBED8L, ZBTB1, ZBTB12, ZBTB14, ZBTB17, ZBTB18, ZBTB2, ZBTB20, ZBTB20-AS4, ZBTB21, ZBTB22, ZBTB24, ZBTB25, ZBTB26, ZBTB3, ZBTB33,
ZBTB35, ZBTB37, ZBTB39, ZBTB4, ZBTB40, ZBTB42, ZBTB43, ZBTB45, ZBTB46, ZBTB48, ZBTB49, ZBTB6, ZBTB7A, ZBTB8A, ZBTB8B, ZBTB9, ZC2HC1C, ZC3H10, ZC3H12A, ZC3H12C, ZC3H12D, ZC3H13, ZC3H18, ZC3H3, ZC3H4,
ZC3H6, ZC3H7A, ZC3H7B, ZC3HAV1, ZC3HAV1L, ZC3HC1, ZC4H2, ZCCHC10, ZCCHC12, ZCCHC14, ZCCHC2, ZCCHC4, ZCCHC7, ZCCHC8, ZCCHC9, ZCRB1, ZCWPW1, ZCWPW2, ZDHHC13, ZDHHC14, ZDHHC15, ZDHHC17, ZDHHC2, ZDHHC20, ZDHHC20P1,
ZDHHC21, ZDHHC23, ZDHHC24, ZDHHC3, ZDHHC4, ZDHHC5, ZDHHC6, ZDHHC7, ZDHHC8, ZDHHC9, ZEB2, ZEB2-AS1, ZER1, ZFAND2B, ZFAND4, ZFAND5, ZFAND6, ZFAS1, ZFAT, ZFC3H1, ZFHX2, ZFP1, ZFP2, ZFP30, ZFP36,
ZFP36L1, ZFP62, ZFP64, ZFP69, ZFP69B, ZFP82, ZFP90, ZFP91, ZFPL1, ZFPM1, ZFR, ZFTRAF1, ZFX, ZFX-AS1, ZFY, ZFYVE1, ZFYVE16, ZFYVE26, ZFYVE27, ZFYVE28, ZGPAT, ZHX1, ZHX1-C8orf76, ZHX2, ZIC2,
ZIK1, ZKSCAN1, ZKSCAN2, ZKSCAN2-DT, ZKSCAN3, ZKSCAN4, ZKSCAN7, ZKSCAN8, ZMAT1, ZMAT3, ZMAT5, ZMIZ1, ZMIZ1-AS1, ZMIZ2, ZMPSTE24, ZMYM1, ZMYM2, ZMYM4, ZMYND10, ZMYND11, ZNF106, ZNF12, ZNF133, ZNF134, ZNF136,
ZNF138, ZNF142, ZNF148, ZNF16, ZNF165, ZNF17, ZNF174, ZNF175, ZNF177, ZNF18, ZNF180, ZNF181, ZNF185, ZNF189, ZNF19, ZNF2, ZNF20, ZNF200, ZNF202, ZNF212, ZNF213, ZNF213-AS1, ZNF217, ZNF219, ZNF22-AS1,
ZNF223, ZNF224, ZNF225, ZNF225-AS1, ZNF226, ZNF227, ZNF23, ZNF230, ZNF230-DT, ZNF232, ZNF232-AS1, ZNF233, ZNF234, ZNF235, ZNF239, ZNF24, ZNF248, ZNF25-DT, ZNF252P, ZNF253, ZNF254, ZNF256, ZNF26, ZNF260, ZNF263,
ZNF264, ZNF266, ZNF267, ZNF268, ZNF271P, ZNF273, ZNF274, ZNF276, ZNF277, ZNF280B, ZNF280C, ZNF280D, ZNF281, ZNF283, ZNF286B, ZNF287, ZNF292, ZNF30, ZNF302, ZNF304, ZNF316, ZNF317, ZNF318, ZNF319, ZNF32,
ZNF321P, ZNF322, ZNF324, ZNF324B, ZNF326, ZNF331, ZNF333, ZNF335, ZNF337, ZNF337-AS1, ZNF33B, ZNF341-AS1, ZNF343, ZNF345, ZNF346, ZNF350, ZNF354A, ZNF358, ZNF365, ZNF37A, ZNF37BP, ZNF382, ZNF383, ZNF384, ZNF385A,
ZNF391, ZNF394, ZNF395, ZNF396, ZNF398, ZNF407-AS1, ZNF408, ZNF41, ZNF410, ZNF414, ZNF419, ZNF420, ZNF425, ZNF426, ZNF426-DT, ZNF428, ZNF43, ZNF430, ZNF431, ZNF433-AS1, ZNF436, ZNF436-AS1, ZNF438, ZNF44, ZNF440,
ZNF442, ZNF444, ZNF445, ZNF45, ZNF451, ZNF461, ZNF467, ZNF473, ZNF473-AS1, ZNF48, ZNF484, ZNF485, ZNF486, ZNF487, ZNF490, ZNF491, ZNF496, ZNF500, ZNF501, ZNF503, ZNF503-AS2, ZNF510, ZNF511, ZNF511-PRAP1, ZNF513,
ZNF514, ZNF516, ZNF516-AS1, ZNF517, ZNF518A, ZNF518B, ZNF521, ZNF525, ZNF526, ZNF527, ZNF528-AS1, ZNF529, ZNF529-AS1, ZNF530, ZNF536, ZNF540, ZNF546, ZNF547, ZNF548, ZNF550, ZNF551, ZNF552, ZNF554, ZNF557, ZNF558,
ZNF561, ZNF561-AS1, ZNF566, ZNF566-AS1, ZNF567, ZNF568, ZNF569, ZNF56P, ZNF57, ZNF570, ZNF571, ZNF574, ZNF575, ZNF576, ZNF579, ZNF580, ZNF581, ZNF583, ZNF584, ZNF585B, ZNF586, ZNF587, ZNF587B, ZNF589, ZNF592,
ZNF593, ZNF594, ZNF594-DT, ZNF596, ZNF598, ZNF605, ZNF606, ZNF606-AS1, ZNF607, ZNF609, ZNF610, ZNF611, ZNF614, ZNF616, ZNF621, ZNF623, ZNF627, ZNF628, ZNF639, ZNF641, ZNF644, ZNF646, ZNF652, ZNF652-AS1, ZNF653,
ZNF654, ZNF655, ZNF658, ZNF66, ZNF668, ZNF671, ZNF674, ZNF674-AS1, ZNF675, ZNF680, ZNF682, ZNF683, ZNF687, ZNF687-AS1, ZNF689, ZNF691, ZNF691-DT, ZNF692, ZNF692-DT, ZNF696, ZNF697, ZNF699, ZNF7, ZNF704, ZNF706,
ZNF709, ZNF714, ZNF721, ZNF724, ZNF726, ZNF736, ZNF74, ZNF746, ZNF747, ZNF747-DT, ZNF749, ZNF76, ZNF761, ZNF765, ZNF766, ZNF767P, ZNF768, ZNF77, ZNF770, ZNF773, ZNF775, ZNF776, ZNF780A, ZNF780B, ZNF782,
ZNF783, ZNF784, ZNF785, ZNF786, ZNF790, ZNF791, ZNF792, ZNF793, ZNF8, ZNF8-DT, ZNF8-ERVK3-1, ZNF800, ZNF805, ZNF81, ZNF816, ZNF816-ZNF321P, ZNF818P, ZNF821, ZNF829, ZNF83, ZNF830, ZNF833P, ZNF836, ZNF839, ZNF84,
ZNF84-DT, ZNF845, ZNF85, ZNF850-DT, ZNF865, ZNF875, ZNF892, ZNF91, ZNF92, ZNFX1, ZNG1B, ZNHIT3, ZNHIT6, ZNRF1, ZP3, ZPR1, ZRANB2, ZRANB2-DT, ZRANB3, ZSCAN10, ZSCAN12, ZSCAN16-AS1, ZSCAN2, ZSCAN20, ZSCAN21,
ZSCAN22, ZSCAN23, ZSCAN25, ZSCAN26, ZSCAN29, ZSCAN32, ZSWIM2, ZSWIM3, ZSWIM7, ZSWIM8, ZSWIM9, ZUP1, ZW10, ZWILCH, ZWINT, ZXDC, ZYG11A, ZYG11B, ZYX, ZZEF1, ZZZ3
